Organism: Gallus gallus
Source: Gene Ontology annotations
Aspect: biological process
Evidence codes: IEA electronic annotation

Genes annotated directly (1):
- SLC18B1 (solute carrier family 18 member B1): involved in, IEA

Further genes annotated to more specific terms (1):
- DDO (D-aspartate oxidase)

GO term: spermidine transport
The directed movement of spermidine, N-(3-aminopropyl)-1,4-diaminobutane, a polyamine formed by the transfer of a propylamine group from decarboxylated S-adenosylmethionine to putrescine, into, out of or within a cell, or between cells, by means of some agent such as a transporter or pore.
Identifier: GO:0015848
Parent terms: is a polyamine transport
Child terms with annotated genes: spermidine transmembrane transport (1)
